Organism: Homo sapiens
Source: ChEA3 tissue library, innate immunity
Content: genes co-expressed with the factor in samples of this tissue

Co-expressed genes (300):
CTNND2, VANGL2, MAP6, PFN2, SEMA6A, POU3F2, POU3F3, SOX11, RFX4, KIAA1549L, FNBP1L, GPM6B, DCLK2, NMNAT2, MN1, TUBB2B, CDH2, MAPK10, RBFOX2, DDAH1, GRIA1, ST8SIA2, IRX2, SLC35F1, ABI2,
ADGRB3, NPAS3, RUNX1T1, POU3F4, DCX, MAGI1, FAM171A1, CRMP1, NREP, EBF2, SOX1, PPFIA2, DACH1, SOX9, AUTS2, ANK2, PAX3, NOVA1, PTPRD, FEZ1, SNAP91, KIF21A, GPM6A, NEO1, CHL1,
TCAF1, GRIA4, FIBIN, EFNB3, CACHD1, RAB6B, NFIA, NUDT11, DPYSL3, KIAA0408, RCOR2, NAP1L3, ZIC4, SCHIP1, TMEM178B, ROBO2, GNG2, ZNF536, STOX2, ZIC2, GRIA3, RGMB, FGF11, CASK, DPP10,
MEX3A, SERTAD4, NDRG4, KIF5A, ELAVL2, CD24, SOBP, MORN4, WNT3, MAP2, KIF3A, PAK3, SYT11, CXADR, EN1, CRB2, DZIP1, ARHGAP21, ROBO1, JAM2, TFAP2B, SLAIN1, PNMA2, DCLK1, NCAN,
CACNA2D1, DPYSL5, MYH10, MEGF10, KIF5C, NSG2, USP22, KIAA1549, HTATSF1, LRRN1, RP3-403A15.5, NOVA2, ZIC3, GOLGA2P10, SEPTIN3, PRR36, RBFOX1, TMEM35A, ADGRL2, RAB3C, MAP9, EBF3, PAM, ST8SIA1, SIX2,
SYT13, NOL4, PGAP4, CSRNP3, ADCY1, TTC3, KCNQ2, RCN2, GPR161, TMEM132C, SV2A, CLIP3, TMEFF1, SNCAIP, PDZRN3, B3GALNT1, CRISPLD1, IL17RD, LRATD1, TUB, NLGN3, SALL2, ADGRL3, MTURN, DLG2,
WNT7A, KIF3C, SDK1, AGAP1, IGDCC4, SCN3B, KIF26B, NLGN4X, NCAM2, PCDHGB6, NADK2, NRG3, POU4F1, PIP4K2B, ARHGEF25, CPLX2, NRXN1, CBX1, CASTOR3P, RP11-382A20.3, SGCB, PCDH10, PGAP1, FAT3, PNMA8A,
CNTN1, FZD3, SORBS1, KLHDC8A, PCDHB2, PTN, NTM, ASXL3, NFIB, NHLH2, PEG3, ARK2C, HMGN1, GNAO1, SCD5, NYAP1, DLG5, CTNNA2, TRIM2, PHF21B, SLC17A6, PPP2R2B, ZNF532, ZNF423, REEP1,
APLP1, LMX1B, CASD1, NDFIP1, MYEF2, WNK3, SRGAP3, HSDL1, LDB2, ZNF711, SYT1, IRX1, ADCYAP1, CPE, SMARCA1, MCF2L, MBOAT2, MAGI3, LRRC4C, TMEM47, MID1, SOX4, MYT1L, PPP1R3C, PCDHGB7,
TENM2, SCN3A, ADCYAP1R1, RGS8, JPH4, RCN1, ABAT, DAB1, TAGLN3, PKIA, DPYSL4, FAM171B, ELMOD1, EFNB2, GRIA2, LYPD1, NEUROD6, LRP4, PJA1, TENM3, PCDHB10, CCDC184, NUDT3, SPTBN1, EPB41L4B,
DIRAS3, CDK5R1, NR2F2, CNN3, PARD3B, SBK1, NRCAM, ID4, TSPAN5, UBE2QL1, PAK5, LMTK3, TRIM9, PPP1R9A, WASF3, MPP2, PDE9A, LRRC7, NOS1AP, DBN1, TJP1, CADPS, DLG3, NAPB, KAZN,
FRRS1L, GPRASP1, FSTL5, DNER, STMN2, CACNG4, TMTC4, FHOD3, AKAP6, GRIK5, NEUROG2, ELAVL4, UNC5D, KIF1A, BNIP3, BOC, CLVS2, FLRT3, ATCAY, TOX3, WNK2, FIGN, TRAM1L1, BSN, GDPD2

Transcription factor: ZIC1 (Zic family zinc finger 1)
